# RP11-150O12.3

Organism: Homo sapiens
Source: miEAA, NPInter mature

microRNAs (3):
hsa-miR-205-5p, hsa-miR-376a-3p, hsa-miR-376b-3p
